Disease: dystonia 24
Species: Rattus norvegicus
Database: Rat Genome Database disease ontology annotations
Description: A focal dystonia that is characterized by focal dystonia affecting the neck, laryngeal muscles, and muscles of the upper limbs, and has material basis in autosomal dominant inheritance of heterozygous mutation in the anoctamin 3 (ANO3) gene on chromosome 11p14.
Identifier: DOID:0090052
Synonyms: ANO3-RELATED DISORDER; DYT24
Parent terms: is a autosomal dominant disease; is a focal dystonia
Evidence codes: ISO sequence orthology

Genes annotated directly (1):
- Ano3 (anoctamin 3): ISO from OMIM; ISO from ClinVar PMID:23200863
